Gene set: ALW-II-38-3
Species: Homo sapiens
Database: Harmonizome dataset LINCS KinomeScan Kinase Inhibitor Targets
Set type: small molecule
Association: kinase-small molecule associations by percent inhibition of kinase by small molecule
Measurement: chemical bioactivity

Genes (16):
- DDR1 (discoidin domain receptor tyrosine kinase 1)
- CSF1R (colony stimulating factor 1 receptor)
- EPHA8 (EPH receptor A8)
- FRK (fyn related Src family tyrosine kinase)
- HCK (HCK proto-oncogene, Src family tyrosine kinase)
- EPHA2 (EPH receptor A2)
- ABL2 (ABL proto-oncogene 2, non-receptor tyrosine kinase)
- SRC (SRC proto-oncogene, non-receptor tyrosine kinase)
- EPHA4 (EPH receptor A4)
- LCK (LCK proto-oncogene, Src family tyrosine kinase)
- LYN (LYN proto-oncogene, Src family tyrosine kinase)
- RAF1 (Raf-1 proto-oncogene, serine/threonine kinase)
- MAP3K20 (mitogen-activated protein kinase kinase kinase 20)
- EPHB2 (EPH receptor B2)
- EPHA3 (EPH receptor A3)
- FYN (FYN proto-oncogene, Src family tyrosine kinase)
